microRNA set: NONHSAG031783
Species: Homo sapiens
Database: miEAA, NPInter precursor

microRNAs (2):
hsa-mir-6807, hsa-mir-98
